DUX4L2 (Homo sapiens): relations recorded in curated interaction databases

DUX4L2 interacts with AP2B1 (IntAct) [PMID 35044719].